Phenotype: vertebra
Species: Danio rerio
Database: ZFIN single-gene phenotypes, by affected structure or process
Description: All serially repeated ossified, cartilaginous, and ligamentous elements around the notochord (Schultze and Arratia, 1988).  Adult zebrafish usually 32 vertebrae but may have as few as 30 to as many as 33 vertebrae.
Identifier: ZFA:0001189
Synonyms: vertebrae
Parent terms: is a endochondral bone; part of vertebral column
Child terms with annotated genes: centrum (32); precaudal vertebra (24); caudal vertebra (30); neural arch (27); lacunocanalicular system (2); ural vertebra (2)
Aspect: zebrafish anatomy

Genes whose perturbation gives this phenotype (76):
- hes6 (hes family bHLH transcription factor 6): (decreased size) hes6<zf2172/zf2172>; hu5939Tg ZDB-PUB-180407-4
- stat3 (signal transducer and activator of transcription 3 (acute-phase response factor)): (decreased amount) stat3<zf3574/zf3574> (AB) ZDB-PUB-220801-3; (neural spine bent) stat3<zf3574/zf3574> (AB) ZDB-PUB-220801-3
- col8a1a (collagen, type VIII, alpha 1a): (fused with vertebra) col8a1a<vu41/vu41>; nu12Tg ZDB-PUB-140210-27; (fused with vertebra) col8a1a<vu105/vu105> ZDB-PUB-140210-27; (fused with vertebra) WT + MO2-col8a1a ZDB-PUB-140210-27; 3 more
- gja1b (gap junction protein alpha 1b): (decreased length) gja1b<ou2028/ou2028>; gja1b<b123/b123> ZDB-PUB-160430-1; (decreased length) gja1b<tl28d/+> ZDB-PUB-160430-1
- gpr137ba (G protein-coupled receptor 137Ba): (morphology) gpr137ba<mh107/mh107> ZDB-PUB-190608-10
- cyp26b1 (cytochrome P450 family 26 subfamily B member 1): (malformed) cyp26b1<t24295/t24295> ZDB-PUB-081022-34; (fused with vertebra) cyp26b1<t24295/t24295> ZDB-PUB-081022-34
- efemp1 (EGF-like fibulin extracellular matrix protein 1): (increased mass density) efemp1<ulg074/ulg074> (AB) ZDB-PUB-240111-10
- plod2 (procollagen-lysine, 2-oxoglutarate 5-dioxygenase 2): (morphology) plod2<sa1768/sa1768> ZDB-PUB-160820-2; (condensed) plod2<sa1768/sa1768> ZDB-PUB-160820-2; (protruding) plod2<sa1768/sa1768> ZDB-PUB-160820-2; 1 more
- xpr1b (xenotropic and polytropic retrovirus receptor 1b): (increased volume) xpr1b<st87/+>; xpr1b<st89/+> ZDB-PUB-140917-11; (increased area) xpr1b<st87/+>; xpr1b<st89/+> ZDB-PUB-140917-11; (morphology) xpr1b<st87/+>; xpr1b<st89/+> ZDB-PUB-140917-11
- igfbp5a (insulin like growth factor binding protein 5a): (poorly ossified) igfbp5a<mi608/mi608> ZDB-PUB-180921-1
- bncs: (dysplastic) bncs<l05/l05> ZDB-PUB-131010-6; (bone mineralization delayed) bncs<l05/l05> ZDB-PUB-131010-6
- bmp2a (bone morphogenetic protein 2a): (malformed) bmp2a<zf3957/zf3957> ZDB-PUB-221105-6
- dstyk (dual serine/threonine and tyrosine protein kinase): (bone mineralization increased process quality) dstyk<s739/s739> ZDB-PUB-200130-13; (deformed) dstyk<cq75/cq75>; cq77Tg (AB) ZDB-PUB-200128-2; (mineralized) dstyk<s739/s739> ZDB-PUB-200130-13; 3 more
- rmrp: (ossification involved in bone maturation increased process quality) rmrp<zf3563/zf3563> ZDB-PUB-190627-12
- tats: (morphology) tats<stl101/stl101> ZDB-PUB-201209-13; (morphology) tats<stl208/stl208> ZDB-PUB-201209-13; (morphology) tats<stl307/stl307> ZDB-PUB-201209-13; 1 more
- col2a1a (collagen, type II, alpha 1a): (fused with vertebra) col2a1a<dmh27/+> ZDB-PUB-170825-12
- wrn (WRN RecQ like helicase): (decreased amount) wrn<sa34829/sa34829> ZDB-PUB-220920-33
- sp7 (Sp7 transcription factor): (anatomical surface fibrotic) sp7<hu2790/hu2790> ZDB-PUB-210902-3; (lacuna orientation vertebra lacuna) sp7<hu2790/hu2790>; zf132Tg ZDB-PUB-210902-3; (lacuna spheroid) sp7<hu2790/hu2790>; zf132Tg ZDB-PUB-210902-3; 9 more
- imoo: (morphology) imoo<stl320/stl320> ZDB-PUB-201209-13
- crtap (cartilage associated protein): (antero-posteriorly flattened) crtap<upv1/upv1> ZDB-PUB-200403-81; (misaligned with vertebra) crtap<upv1/upv1> ZDB-PUB-200403-81
- abcc6a (ATP binding cassette subfamily C member 6a): (calcified) abcc6a<elu15/+> ZDB-PUB-210327-5; (bone mineralization increased occurrence) abcc6a<elu15/+> ZDB-PUB-210327-5; (biomineral tissue development increased occurrence) abcc6a<cmg52/cmg52> ZDB-PUB-180722-16; 8 more
- gnav1 (guanine nucleotide binding protein (G protein) alpha v1): (bone mineralization decreased process quality) gnav1<uk10/uk10> (AB/TU) ZDB-PUB-240511-4
- lrif1 (ligand dependent nuclear receptor interacting factor 1): (decreased amount) lrif1<ns304/ns304> (AB) ZDB-PUB-220625-1
- sspo (SCO-spondin): (curved) sspo<dmh4/+> ZDB-PUB-170825-12
- ngs (notochord granular surface): (fused with vertebra) ngs<la835-2Tg/la835-2Tg> ZDB-PUB-121121-35; (immature) ngs<la835-2Tg/la835-2Tg> ZDB-PUB-121121-35
- lm1-422: (morphology) lm1-422<stl309/stl309> ZDB-PUB-201209-13
- bmp1a (bone morphogenetic protein 1a): (increased mass density) bmp1a<tm317a/tm317a> ZDB-PUB-120410-3; (fused with vertebra) bmp1a<tm317a/tm317a> ZDB-PUB-120410-3; (decreased mass density) bmp1a<tm317a/tm317a> ZDB-PUB-120410-3; 5 more
- smok: (morphology) smok<stl98/stl98> ZDB-PUB-201209-13
- col1a1a (collagen, type I, alpha 1a): (deformed) col1a1a<dmh14/+> ZDB-PUB-170825-12; (fused with vertebra) col1a1a<dc124/+> ZDB-PUB-170508-2; (fused with vertebra) col1a1a<dc124/+> ZDB-PUB-180808-7; 13 more
- ctsk (cathepsin K): (increased mass density) WT + CRISPR1-ctsk + CRISPR2-ctsk ZDB-PUB-210902-3; (bone mineralization increased process quality) WT + CRISPR1-ctsk + CRISPR2-ctsk ZDB-PUB-210902-3
- col1a2 (collagen, type I, alpha 2): (deformed) col1a2<dmh15/+> ZDB-PUB-170825-12; (fused with vertebra) col1a2<dmh15/+> ZDB-PUB-180808-7; (bone tissue morphology) col1a2<sa17981/sa17981> ZDB-PUB-180808-7; 2 more
- tbx6 (T-box transcription factor 6): (structure) tbx6<te314a/te314a> ZDB-PUB-970210-13; (fused with vertebra) tbx6<ti1/ti1> ZDB-PUB-200620-24; (skeletal system morphogenesis decreased process quality) tbx6<ti1/ti1> ZDB-PUB-200620-24
- shox (shox homeobox): (bone mineralization decreased process quality) WT + MO1-shox ZDB-PUB-141209-13
- slc40a1 (solute carrier family 40 member 1): (bone mineralization decreased occurrence) slc40a1<tp85c/tp85c> ZDB-PUB-160519-28
- lgmn (legumain): (bone mineralization increased occurrence) WT + TALEN1-lgmn ZDB-PUB-170207-7
- hmx1 (H6 family homeobox 1): (bone mineralization premature) hmx1<iro3/iro3> ZDB-PUB-220413-4; (bone mineralization premature) hmx1<iro2/iro2> ZDB-PUB-220413-4
- mitfa (melanocyte inducing transcription factor a): (bone mineralization decreased process quality) mitfa<w2/w2> ZDB-PUB-171209-5
- smchd1 (structural maintenance of chromosomes flexible hinge domain containing 1): (decreased amount) smchd1<ns301/ns301> (AB) ZDB-PUB-220625-1; (decreased amount) smchd1<ns301/+> (AB) ZDB-PUB-220625-1; (decreased amount) smchd1<ns302/ns302> (AB) ZDB-PUB-220625-1; 1 more
- cdkl5 (cyclin dependent kinase like 5): (bone mineralization decreased process quality) cdkl5<sa21938/sa21938> (AB) ZDB-PUB-220607-24
- ppp2r3b (protein phosphatase 2, regulatory subunit B'', beta): (perforate) ppp2r3b<u1001/u1001> ZDB-PUB-230427-56; (decreased mass density) ppp2r3b<u1001/u1001> ZDB-PUB-230427-56; (bone mineralization decreased process quality) ppp2r3b<u1001/u1001> ZDB-PUB-230427-56
- tmem38b (transmembrane protein 38B): (decreased height) tmem38b<upv4/upv4> (AB) ZDB-PUB-230210-22; (decreased length) tmem38b<upv4/upv4> (AB) ZDB-PUB-230210-22
- hamp (hepcidin antimicrobial peptide): (bone mineralization decreased occurrence) WT + MO1-hamp ZDB-PUB-160529-8
- atp6v1h (ATPase H+ transporting V1 subunit H): (morphology) atp6v1h<la439/+> ZDB-PUB-170206-6; (decreased size) atp6v1h<la439/+> ZDB-PUB-170206-6
- enpp1 (ectonucleotide pyrophosphatase/phosphodiesterase 1): (fused with vertebra) enpp1<hu4581/hu4581> ZDB-PUB-140608-4; (centrum fused with centrum) enpp1<hu4581/hu4581>; enpp1<sa156/sa156> ZDB-PUB-121220-19; (bone mineralization increased occurrence) enpp1<hu4581/hu4581>; zf336Tg ZDB-PUB-140608-4; 3 more
- golgb1 (golgin B1): (decreased distance vertebra) golgb1<bsl077/bsl077> ZDB-PUB-171103-13; (mineralized) golgb1<sa11389/sa11389> ZDB-PUB-171103-13; (fused with vertebra) golgb1<sa11389/sa11389> ZDB-PUB-171103-13; 3 more
- tgfb3 (transforming growth factor, beta 3): (ossified) SING + MO1-tgfb3 + MO2-tgfb3 ZDB-PUB-100427-5
- cmn (calymmin): (skeletal system morphogenesis decreased process quality) cmn<dmh16/+>; hu7478Tg; pd1151Tg; pd45Tg ZDB-PUB-200620-24; (split) cmn<dmh16/+> ZDB-PUB-170825-12; (skeletal system morphogenesis decreased process quality) cmn<dmh16/+> ZDB-PUB-200620-24; 4 more
- fap (fibroblast activation protein, alpha): (bone mineralization increased process quality) WT + MO1-fap ZDB-PUB-201020-7; (bone mineralization increased process quality) WT + CRISPR2-fap ZDB-PUB-201020-7; (bone mineralization increased process quality) WT + CRISPR1-fap ZDB-PUB-201020-7
- rpz (rapunzel): (shape) rpz<c14/+> ZDB-PUB-090731-4
- clec11a (C-type lectin domain containing 11A): (bone mineralization decreased process quality) WT + MO1-clec11a ZDB-PUB-201020-7; (bone mineralization decreased process quality) WT + CRISPR2-clec11a ZDB-PUB-201020-7; (bone mineralization decreased process quality) WT + CRISPR1-clec11a ZDB-PUB-201020-7
- kcnk5b (potassium two pore domain channel subfamily K member 5b): (chordoma present) kcnk5b<ty86d> (AB/TU) ZDB-PUB-140611-5
- piezo1 (piezo type mechanosensitive ion channel component 1 (Er blood group)): (osteoblast decreased amount) piezo1<ou2048/ou2048> ZDB-PUB-240124-4; (bone tissue decreased mass density) piezo1<ou2048/ou2048> ZDB-PUB-240124-4; (bone mineralization decreased magnitude) piezo1<ou2048/ou2048> ZDB-PUB-240124-4
- ltbp1 (latent transforming growth factor beta binding protein 1): (bone mineralization decreased process quality) ltbp1<cmg67/cmg67> ZDB-PUB-210516-3
- col1a1b (collagen, type I, alpha 1b): (deformed) col1a1b<dmh29/+> ZDB-PUB-170825-12; (composition) col1a1b<dmh29/+> ZDB-PUB-170825-12; (fused with vertebra) col1a1b<dmh29/+> ZDB-PUB-180808-7
- meox1 (mesenchyme homeobox 1): (fused with vertebra) meox1<tm26/tm26> (TU) ZDB-PUB-181003-18
- pum2 (pumilio RNA-binding family member 2): (increased amount) pum2<zf3276/zf3276> ZDB-PUB-191011-16
- traf6 (TNF receptor-associated factor 6): (fused with vertebra) traf6<umu8/umu8> ZDB-PUB-190703-2
- mapk7 (mitogen-activated protein kinase 7): (ossification decreased occurrence) AB + MO1-mapk7 ZDB-PUB-180723-2
- nkx3-2 (NK3 homeobox 2): (parapophysis absence of anatomical entity) nkx3-2<uu2803/uu2803>; ba2Tg (AB) ZDB-PUB-210820-6
- adamts9 (ADAM metallopeptidase with thrombospondin type 1 motif, 9): (bone mineralization decreased efficacy) adamts9<stl316/+>; adamts9<stl756/+> ZDB-PUB-201209-13
- csf1ra (colony stimulating factor 1 receptor, a): (morphology) csf1ra<mh5/mh5> ZDB-PUB-170510-22; (increased volume) csf1ra<mh5/mh5> ZDB-PUB-170510-22; (decreased size) csf1ra<j4blue/j4blue>; zf305Tg ZDB-PUB-111019-5
- p3h1 (prolyl 3-hydroxylase 1): (decreased diameter) p3h1<upv2/upv2> ZDB-PUB-200403-81; (antero-posteriorly flattened) p3h1<upv2/upv2> ZDB-PUB-200403-81; (misaligned with vertebra) p3h1<upv2/upv2> ZDB-PUB-200403-81; 1 more
- ccdc57 (coiled-coil domain containing 57): (deformed) ccdc57<ouc2033/ouc2033> ZDB-PUB-230303-42; (deformed) ccdc57<tft168N/+>; ccdc57<ouc2034/+> ZDB-PUB-230303-42; (deformed) ccdc57<tft168N/tft168N> ZDB-PUB-230303-42; 1 more
- foxc1a (forkhead box C1a): (ossification absent process) foxc1a<ua1017/ua1017> (AB) ZDB-PUB-220728-10
- adgrg6 (adhesion G protein-coupled receptor G6): (mineralized) WT + MO2-adgrg6 ZDB-PUB-130610-60; (mineralized) WT + MO3-adgrg6 ZDB-PUB-130610-60
- comp (cartilage oligomeric matrix protein): (lining cell absent) comp<zf3751/zf3751> (KOLN) ZDB-PUB-221202-1
- kif6 (kinesin family member 6): (angle vertebra) kif6<gw326/gw326> ZDB-PUB-141007-7
- gim: (fused with vertebra) gim<stl24/+> ZDB-PUB-201209-13
- dml: (has extra parts of type hemal arch) dml<tn8/+> ZDB-PUB-970108-4; (has extra parts of type neural arch) dml<tn8/+> ZDB-PUB-970108-4; (decreased length) dml<tn8/+> ZDB-PUB-970108-4; 2 more
- ptk7a (protein tyrosine kinase 7a): (decreased size) ptk7a<hsc9/hsc9> ZDB-PUB-140904-9; (fused with vertebra) ptk7a<hsc9/hsc9> ZDB-PUB-140904-9; (fused with vertebra) ptk7a<udm400/udm400>; udm401Tg ZDB-PUB-241018-17; 4 more
- bmp6 (bone morphogenetic protein 6): (cartilage tissue mislocalised) bmp6<z52/+> (TU) ZDB-PUB-230318-44
- kai: (morphology) kai<stl299/stl299> ZDB-PUB-201209-13; (morphology) kai<stl298/stl298> ZDB-PUB-201209-13
- lev: (morphology) lev<stl133/stl133> ZDB-PUB-201209-13
- chd7 (chromodomain helicase DNA binding protein 7): (increased volume) chd7<iaf17/iaf17> ZDB-PUB-240314-5; (increased mass density) chd7<iaf17/iaf17> ZDB-PUB-240314-5; (bone mineralization decreased rate) chd7<iaf17/iaf17> ZDB-PUB-240314-5; 5 more
- col27a1a (collagen, type XXVII, alpha 1a): (deformed) WT + MO1-col27a1a + MO2-col27a1a ZDB-PUB-100105-32
- lm1-411: (morphology) lm1-411<stl207/stl207> ZDB-PUB-201209-13

Further genes annotated to more specific terms (27):
adrb3b, aldh1a2, b3galt6, bmp7b, csf1rb, duk, entpd5a, fgfr3, gba1, gdf5, hoxb13a, hoxb5a, hoxb6a, hoxc13a, hoxc6a, knz, lrp5, mafbb, ptch2, rabl3, rspo2, scxa, slc39a8, tonsl, trpm7,
tshr, unm_tft72
